# GO0050777 negative regulation of immune response

Organism: Homo sapiens
Source: miEAA, miRWalk GO mature

microRNAs (17):
hsa-miR-141-3p hsa-miR-155-5p hsa-miR-21-5p hsa-miR-222-3p hsa-miR-24-3p hsa-miR-26b-5p hsa-miR-29a-3p hsa-miR-29b-3p hsa-miR-29c-3p hsa-mir-31 hsa-miR-31-5p hsa-miR-335-5p hsa-miR-375-3p hsa-miR-455-3p hsa-miR-633 hsa-miR-744-5p hsa-miR-93-3p
